Organism: Rattus norvegicus
Source: Gene Ontology annotations
Aspect: biological process
Evidence codes: IEP expression pattern

Genes annotated directly (1):
- Hnrnpm (heterogeneous nuclear ribonucleoprotein M): involved in, IEP PMID:14597422

GO term: cellular response to carcinoembryonic antigen
Any process that results in a change in state or activity of a cell (in terms of movement, secretion, enzyme production, gene expression, etc.) as a result of a carcinoembryonic antigen stimulus. The carcinoembryonic antigens represent a family of glycoproteins.
Identifier: GO:1990831
Synonyms: cellular response to pregnancy specific glycoprotein
Parent terms: is a cellular response to glycoprotein
